GO term: fructose import across plasma membrane
Species: Canis lupus familiaris
Database: Gene Ontology annotations
Description: The directed movement of fructose substance from outside of a cell, across the plasma membrane and into the cytosol.
Identifier: GO:1990539
Synonyms: fructose uptake
Parent terms: is a fructose transmembrane transport; is a hexose import across plasma membrane
Aspect: biological process
Evidence codes: IEA electronic annotation

Genes annotated directly (1):
- LOC489640 (solute carrier family 2, facilitated glucose transporter member 5): involved in, IEA
